microRNA set: endoplasmic reticulum organization (GO:0007029)
Species: Homo sapiens
Database: miEAA, GO Annotations indirect mature

microRNAs (610):
hsa-let-7a-3p, hsa-let-7b-3p, hsa-let-7b-5p, hsa-let-7f-1-3p, hsa-let-7f-5p, hsa-miR-1-3p, hsa-miR-100-3p, hsa-miR-101-3p, hsa-miR-103a-3p, hsa-miR-105-5p, hsa-miR-106a-5p, hsa-miR-106b-5p, hsa-miR-1180-5p, hsa-miR-1185-5p, hsa-miR-1207-5p, hsa-miR-1224-3p, hsa-miR-1224-5p, hsa-miR-1228-3p, hsa-miR-1228-5p, hsa-miR-1229-3p, hsa-miR-122b-5p, hsa-miR-1233-5p, hsa-miR-1236-3p, hsa-miR-1237-3p, hsa-miR-124-3p,
hsa-miR-124-5p, hsa-miR-1248, hsa-miR-1249-5p, hsa-miR-1252-5p, hsa-miR-1253, hsa-miR-125a-3p, hsa-miR-125a-5p, hsa-miR-126-5p, hsa-miR-1260b, hsa-miR-1262, hsa-miR-1266-3p, hsa-miR-127-3p, hsa-miR-127-5p, hsa-miR-1273h-5p, hsa-miR-1276, hsa-miR-128-3p, hsa-miR-1283, hsa-miR-1284, hsa-miR-1285-5p, hsa-miR-1288-5p, hsa-miR-129-5p, hsa-miR-1304-3p, hsa-miR-130a-3p, hsa-miR-130b-3p, hsa-miR-132-3p,
hsa-miR-1321, hsa-miR-1324, hsa-miR-136-5p, hsa-miR-138-1-3p, hsa-miR-138-2-3p, hsa-miR-142-3p, hsa-miR-142-5p, hsa-miR-144-3p, hsa-miR-148a-5p, hsa-miR-149-3p, hsa-miR-150-5p, hsa-miR-152-5p, hsa-miR-153-3p, hsa-miR-155-3p, hsa-miR-155-5p, hsa-miR-15a-5p, hsa-miR-15b-5p, hsa-miR-16-5p, hsa-miR-17-5p, hsa-miR-181a-5p, hsa-miR-181b-5p, hsa-miR-181c-5p, hsa-miR-181d-5p, hsa-miR-182-3p, hsa-miR-1827,
hsa-miR-186-5p, hsa-miR-187-5p, hsa-miR-188-5p, hsa-miR-18a-3p, hsa-miR-18a-5p, hsa-miR-18b-5p, hsa-miR-1908-5p, hsa-miR-1909-3p, hsa-miR-1909-5p, hsa-miR-1910-3p, hsa-miR-1911-3p, hsa-miR-1913, hsa-miR-1915-3p, hsa-miR-192-5p, hsa-miR-193b-3p, hsa-miR-194-3p, hsa-miR-195-5p, hsa-miR-196a-3p, hsa-miR-196b-5p, hsa-miR-1972, hsa-miR-1976, hsa-miR-199a-3p, hsa-miR-199b-3p, hsa-miR-19a-3p, hsa-miR-19b-3p,
hsa-miR-202-5p, hsa-miR-203a-3p, hsa-miR-204-5p, hsa-miR-205-5p, hsa-miR-208a-5p, hsa-miR-208b-5p, hsa-miR-20a-5p, hsa-miR-20b-3p, hsa-miR-20b-5p, hsa-miR-21-5p, hsa-miR-211-5p, hsa-miR-215-5p, hsa-miR-216a-3p, hsa-miR-218-2-3p, hsa-miR-218-5p, hsa-miR-219a-1-3p, hsa-miR-219b-3p, hsa-miR-22-3p, hsa-miR-22-5p, hsa-miR-221-3p, hsa-miR-222-3p, hsa-miR-224-3p, hsa-miR-2276-5p, hsa-miR-2278, hsa-miR-24-3p,
hsa-miR-2467-3p, hsa-miR-25-3p, hsa-miR-2681-5p, hsa-miR-26a-5p, hsa-miR-26b-5p, hsa-miR-27a-3p, hsa-miR-27b-3p, hsa-miR-29a-3p, hsa-miR-29b-3p, hsa-miR-29c-3p, hsa-miR-29c-5p, hsa-miR-300, hsa-miR-301a-3p, hsa-miR-301b-3p, hsa-miR-302f, hsa-miR-3065-3p, hsa-miR-3065-5p, hsa-miR-30a-5p, hsa-miR-30b-3p, hsa-miR-30b-5p, hsa-miR-30c-1-3p, hsa-miR-30c-2-3p, hsa-miR-30c-5p, hsa-miR-30d-5p, hsa-miR-30e-5p,
hsa-miR-3120-3p, hsa-miR-3121-3p, hsa-miR-3122, hsa-miR-3124-3p, hsa-miR-3127-5p, hsa-miR-3128, hsa-miR-3130-3p, hsa-miR-3137, hsa-miR-3140-3p, hsa-miR-3149, hsa-miR-3150b-3p, hsa-miR-3159, hsa-miR-3163, hsa-miR-3166, hsa-miR-3167, hsa-miR-3169, hsa-miR-3174, hsa-miR-3175, hsa-miR-3199, hsa-miR-32-5p, hsa-miR-3202, hsa-miR-324-3p, hsa-miR-324-5p, hsa-miR-328-5p, hsa-miR-329-3p,
hsa-miR-330-3p, hsa-miR-331-3p, hsa-miR-335-5p, hsa-miR-337-3p, hsa-miR-339-5p, hsa-miR-33a-3p, hsa-miR-340-3p, hsa-miR-340-5p, hsa-miR-342-3p, hsa-miR-34a-5p, hsa-miR-34b-3p, hsa-miR-34c-3p, hsa-miR-34c-5p, hsa-miR-3529-5p, hsa-miR-3605-5p, hsa-miR-3606-3p, hsa-miR-3606-5p, hsa-miR-3609, hsa-miR-3611, hsa-miR-3612, hsa-miR-3614-5p, hsa-miR-3616-3p, hsa-miR-362-3p, hsa-miR-363-3p, hsa-miR-3650,
hsa-miR-3658, hsa-miR-365a-5p, hsa-miR-365b-5p, hsa-miR-3662, hsa-miR-3664-5p, hsa-miR-3666, hsa-miR-3667-3p, hsa-miR-367-3p, hsa-miR-3671, hsa-miR-3679-5p, hsa-miR-3680-3p, hsa-miR-3680-5p, hsa-miR-3681-3p, hsa-miR-3685, hsa-miR-3688-5p, hsa-miR-3689a-3p, hsa-miR-3689b-3p, hsa-miR-3689c, hsa-miR-3689d, hsa-miR-369-3p, hsa-miR-3691-3p, hsa-miR-3713, hsa-miR-3714, hsa-miR-371a-5p, hsa-miR-371b-5p,
hsa-miR-372-5p, hsa-miR-373-5p, hsa-miR-374a-3p, hsa-miR-374a-5p, hsa-miR-374b-5p, hsa-miR-375-3p, hsa-miR-377-3p, hsa-miR-377-5p, hsa-miR-378a-3p, hsa-miR-378c, hsa-miR-379-5p, hsa-miR-381-3p, hsa-miR-383-3p, hsa-miR-384, hsa-miR-3913-5p, hsa-miR-3915, hsa-miR-3918, hsa-miR-3925-3p, hsa-miR-3926, hsa-miR-3928-5p, hsa-miR-3934-5p, hsa-miR-3936, hsa-miR-3941, hsa-miR-421, hsa-miR-424-5p,
hsa-miR-4251, hsa-miR-4255, hsa-miR-4262, hsa-miR-4266, hsa-miR-4268, hsa-miR-4276, hsa-miR-4279, hsa-miR-4284, hsa-miR-4286, hsa-miR-4295, hsa-miR-4302, hsa-miR-4307, hsa-miR-4330, hsa-miR-4422, hsa-miR-4424, hsa-miR-4436b-3p, hsa-miR-4438, hsa-miR-4448, hsa-miR-4451, hsa-miR-4468, hsa-miR-4476, hsa-miR-448, hsa-miR-449a, hsa-miR-449b-5p, hsa-miR-4505,
hsa-miR-450a-1-3p, hsa-miR-4510, hsa-miR-452-5p, hsa-miR-4520-2-3p, hsa-miR-4520-3p, hsa-miR-4524a-5p, hsa-miR-4524b-3p, hsa-miR-4524b-5p, hsa-miR-4528, hsa-miR-4533, hsa-miR-4536-5p, hsa-miR-454-3p, hsa-miR-455-3p, hsa-miR-4632-5p, hsa-miR-4639-3p, hsa-miR-4649-3p, hsa-miR-4650-3p, hsa-miR-4666a-3p, hsa-miR-4668-5p, hsa-miR-4676-3p, hsa-miR-4684-5p, hsa-miR-4687-3p, hsa-miR-4688, hsa-miR-4689, hsa-miR-4691-5p,
hsa-miR-4693-3p, hsa-miR-4694-3p, hsa-miR-4695-5p, hsa-miR-4698, hsa-miR-4701-3p, hsa-miR-4701-5p, hsa-miR-4707-3p, hsa-miR-4710, hsa-miR-4712-5p, hsa-miR-4714-3p, hsa-miR-4714-5p, hsa-miR-4716-3p, hsa-miR-4719, hsa-miR-4722-3p, hsa-miR-4722-5p, hsa-miR-4723-5p, hsa-miR-4724-3p, hsa-miR-4726-3p, hsa-miR-4728-5p, hsa-miR-4731-5p, hsa-miR-4733-3p, hsa-miR-4733-5p, hsa-miR-4735-3p, hsa-miR-4736, hsa-miR-4739,
hsa-miR-4743-5p, hsa-miR-4756-5p, hsa-miR-4758-3p, hsa-miR-4761-5p, hsa-miR-4763-3p, hsa-miR-4768-3p, hsa-miR-4768-5p, hsa-miR-4773, hsa-miR-4779, hsa-miR-4784, hsa-miR-4793-3p, hsa-miR-4795-3p, hsa-miR-4796-3p, hsa-miR-4797-5p, hsa-miR-4802-3p, hsa-miR-484, hsa-miR-485-5p, hsa-miR-486-3p, hsa-miR-496, hsa-miR-497-5p, hsa-miR-498-5p, hsa-miR-500a-3p, hsa-miR-503-5p, hsa-miR-508-5p, hsa-miR-5088-5p,
hsa-miR-5089-5p, hsa-miR-510-3p, hsa-miR-5100, hsa-miR-513a-3p, hsa-miR-513c-3p, hsa-miR-514a-5p, hsa-miR-5186, hsa-miR-518a-5p, hsa-miR-518f-3p, hsa-miR-519a-3p, hsa-miR-519b-3p, hsa-miR-519c-3p, hsa-miR-519d-3p, hsa-miR-522-3p, hsa-miR-526b-3p, hsa-miR-527, hsa-miR-541-3p, hsa-miR-542-3p, hsa-miR-542-5p, hsa-miR-548a-3p, hsa-miR-548ac, hsa-miR-548ae-3p, hsa-miR-548ah-3p, hsa-miR-548ah-5p, hsa-miR-548aj-3p,
hsa-miR-548am-3p, hsa-miR-548aq-3p, hsa-miR-548ar-3p, hsa-miR-548au-3p, hsa-miR-548az-3p, hsa-miR-548bb-3p, hsa-miR-548c-3p, hsa-miR-548d-3p, hsa-miR-548e-3p, hsa-miR-548f-3p, hsa-miR-548g-3p, hsa-miR-548h-3p, hsa-miR-548j-3p, hsa-miR-548s, hsa-miR-548u, hsa-miR-548v, hsa-miR-548x-3p, hsa-miR-548z, hsa-miR-551b-5p, hsa-miR-552-3p, hsa-miR-5571-3p, hsa-miR-5571-5p, hsa-miR-5582-5p, hsa-miR-5583-3p, hsa-miR-5584-3p,
hsa-miR-5584-5p, hsa-miR-5586-3p, hsa-miR-5589-5p, hsa-miR-5590-3p, hsa-miR-564, hsa-miR-5692b, hsa-miR-5692c, hsa-miR-5693, hsa-miR-5695, hsa-miR-5696, hsa-miR-5698, hsa-miR-571, hsa-miR-574-5p, hsa-miR-577, hsa-miR-5787, hsa-miR-579-3p, hsa-miR-582-3p, hsa-miR-582-5p, hsa-miR-587, hsa-miR-589-5p, hsa-miR-597-3p, hsa-miR-603, hsa-miR-605-3p, hsa-miR-607, hsa-miR-6086,
hsa-miR-6090, hsa-miR-6125, hsa-miR-6127, hsa-miR-6129, hsa-miR-6130, hsa-miR-6133, hsa-miR-6134, hsa-miR-615-3p, hsa-miR-616-5p, hsa-miR-619-5p, hsa-miR-627-3p, hsa-miR-637, hsa-miR-640, hsa-miR-644a, hsa-miR-646, hsa-miR-648, hsa-miR-6499-3p, hsa-miR-650, hsa-miR-6500-3p, hsa-miR-6501-3p, hsa-miR-6504-3p, hsa-miR-6506-5p, hsa-miR-651-3p, hsa-miR-6511a-5p, hsa-miR-6512-3p,
hsa-miR-6513-5p, hsa-miR-6515-3p, hsa-miR-6516-5p, hsa-miR-653-3p, hsa-miR-654-5p, hsa-miR-655-5p, hsa-miR-657, hsa-miR-658, hsa-miR-661, hsa-miR-663a, hsa-miR-664b-3p, hsa-miR-6715a-3p, hsa-miR-6715b-3p, hsa-miR-6720-5p, hsa-miR-6721-5p, hsa-miR-6722-3p, hsa-miR-6727-3p, hsa-miR-6727-5p, hsa-miR-6729-3p, hsa-miR-6731-5p, hsa-miR-6734-3p, hsa-miR-6735-5p, hsa-miR-6736-3p, hsa-miR-6736-5p, hsa-miR-6739-3p,
hsa-miR-6742-3p, hsa-miR-6743-5p, hsa-miR-6747-3p, hsa-miR-6750-3p, hsa-miR-6752-5p, hsa-miR-6758-5p, hsa-miR-6761-5p, hsa-miR-6764-5p, hsa-miR-6765-3p, hsa-miR-6768-5p, hsa-miR-6769a-5p, hsa-miR-6769b-5p, hsa-miR-6770-5p, hsa-miR-6771-3p, hsa-miR-6772-3p, hsa-miR-6773-3p, hsa-miR-6776-5p, hsa-miR-6777-5p, hsa-miR-6778-3p, hsa-miR-6778-5p, hsa-miR-6779-5p, hsa-miR-6780a-5p, hsa-miR-6785-5p, hsa-miR-6787-5p, hsa-miR-6788-5p,
hsa-miR-6792-3p, hsa-miR-6794-3p, hsa-miR-6794-5p, hsa-miR-6795-5p, hsa-miR-6797-5p, hsa-miR-6798-5p, hsa-miR-6799-5p, hsa-miR-6801-5p, hsa-miR-6806-3p, hsa-miR-6807-5p, hsa-miR-6808-5p, hsa-miR-6809-3p, hsa-miR-6809-5p, hsa-miR-6813-3p, hsa-miR-6814-5p, hsa-miR-6815-5p, hsa-miR-6817-3p, hsa-miR-6827-3p, hsa-miR-6828-5p, hsa-miR-6830-5p, hsa-miR-6831-3p, hsa-miR-6832-3p, hsa-miR-6833-3p, hsa-miR-6835-3p, hsa-miR-6838-5p,
hsa-miR-6840-3p, hsa-miR-6842-5p, hsa-miR-6844, hsa-miR-6847-3p, hsa-miR-6849-3p, hsa-miR-6851-5p, hsa-miR-6854-5p, hsa-miR-6856-5p, hsa-miR-6858-5p, hsa-miR-6865-5p, hsa-miR-6866-3p, hsa-miR-6866-5p, hsa-miR-6867-5p, hsa-miR-6868-3p, hsa-miR-6869-5p, hsa-miR-6870-5p, hsa-miR-6873-3p, hsa-miR-6875-3p, hsa-miR-6876-5p, hsa-miR-6878-5p, hsa-miR-6879-5p, hsa-miR-6880-5p, hsa-miR-6883-5p, hsa-miR-6884-5p, hsa-miR-6885-3p,
hsa-miR-6885-5p, hsa-miR-6887-5p, hsa-miR-6889-5p, hsa-miR-6892-5p, hsa-miR-6893-5p, hsa-miR-7-5p, hsa-miR-7106-5p, hsa-miR-7109-5p, hsa-miR-7110-3p, hsa-miR-7110-5p, hsa-miR-7111-5p, hsa-miR-7114-3p, hsa-miR-7150, hsa-miR-7151-3p, hsa-miR-7152-5p, hsa-miR-7158-5p, hsa-miR-7161-5p, hsa-miR-744-5p, hsa-miR-7515, hsa-miR-764, hsa-miR-766-3p, hsa-miR-767-5p, hsa-miR-770-5p, hsa-miR-7703, hsa-miR-7843-3p,
hsa-miR-7843-5p, hsa-miR-7846-3p, hsa-miR-7847-3p, hsa-miR-7850-5p, hsa-miR-7853-5p, hsa-miR-7856-5p, hsa-miR-7973, hsa-miR-7974, hsa-miR-7975, hsa-miR-7977, hsa-miR-8052, hsa-miR-8063, hsa-miR-8065, hsa-miR-8081, hsa-miR-8085, hsa-miR-8087, hsa-miR-8485, hsa-miR-873-5p, hsa-miR-876-5p, hsa-miR-877-3p, hsa-miR-877-5p, hsa-miR-887-5p, hsa-miR-888-5p, hsa-miR-891a-3p, hsa-miR-892c-3p,
hsa-miR-9-5p, hsa-miR-922, hsa-miR-92a-2-5p, hsa-miR-92a-3p, hsa-miR-92b-3p, hsa-miR-93-5p, hsa-miR-940, hsa-miR-942-3p, hsa-miR-98-3p, hsa-miR-98-5p
